Organism: Mus musculus
Source: miEAA, miRWalk GO mature

microRNAs (14):
- mmu-miR-297a-5p
- mmu-miR-200a-3p
- mmu-miR-181a-5p
- mmu-miR-425-5p
- mmu-miR-758-3p
- mmu-miR-130a-3p
- mmu-miR-26a-5p
- mmu-miR-340-5p
- mmu-miR-31-5p
- mmu-miR-124-3p
- mmu-miR-17-5p
- mmu-miR-324-3p
- mmu-miR-9-5p
- mmu-miR-15a-5p

microRNA set: GO0060173 limb development
